microRNA set: RP11-227G15.3
Species: Homo sapiens
Database: miEAA, NPInter mature

microRNAs (37):
hsa-miR-455-3p, hsa-miR-520d-5p, hsa-miR-4306, hsa-miR-520b-3p, hsa-miR-382-5p, hsa-miR-3064-3p, hsa-miR-520c-3p, hsa-miR-526b-3p, hsa-miR-485-3p, hsa-miR-551a, hsa-miR-410-3p, hsa-miR-302b-3p, hsa-miR-129-5p, hsa-miR-6088, hsa-miR-219a-5p, hsa-miR-486-3p, hsa-miR-93-3p, hsa-miR-381-3p, hsa-miR-370-3p, hsa-miR-302d-3p, hsa-miR-6504-3p, hsa-miR-551b-5p, hsa-miR-185-3p, hsa-miR-149-3p, hsa-miR-300,
hsa-miR-487a-3p, hsa-miR-154-3p, hsa-miR-520e-3p, hsa-miR-373-3p, hsa-miR-361-3p, hsa-miR-302a-3p, hsa-miR-186-3p, hsa-miR-6884-5p, hsa-miR-519d-3p, hsa-miR-4644, hsa-miR-665, hsa-miR-520a-5p
